# diarrhea

Organism: Rattus norvegicus
Source: Alliance of Genome Resources disease annotations
Evidence codes: IDA direct assay; IEA electronic annotation; IMP mutant phenotype

A gastrointestinal system disease described as the condition of having frequent loose or liquid bowel movements. Acute diarrhea is a common cause of death in developing countries and the second most common cause of infant deaths worldwide. The loss of fluids through diarrhea can cause severe dehydration which is one cause of death in diarrhea sufferers. Along with water, sufferers also lose dangerous amounts of important salts, electrolytes, and other nutrients. There are at least four types of diarrhea: secretory diarrhea, osmotic diarrhea, motility-related diarrhea, and inflammatory diarrhea.

Associated genes (9):
- Mme (membrane metallo-endopeptidase): implicated, IMP PMID:3481337
- Slc26a3 (solute carrier family 26 member 3): implicated via orthology, IEA based on SLC26A3 (Hsa)
- Slc10a2 (solute carrier family 10 member 2): implicated via orthology, IEA based on SLC10A2 (Hsa)
- Treh (trehalase): implicated via orthology, IEA based on TREH (Hsa)
- Nfkbia (NFKB inhibitor alpha): implicated via orthology, IEA based on NFKBIA (Hsa)
- Fut2 (fucosyltransferase 2): implicated via orthology, IEA based on FUT2 (Hsa)
- Agr2 (anterior gradient 2, protein disulphide isomerase family member): implicated via orthology, IEA based on AGR2 (Hsa)
- Lct (lactase): implicated, IDA PMID:15977434
- Slc51b (SLC51 subunit beta): implicated via orthology, IEA based on SLC51B (Hsa)

Further genes annotated to more specific terms (23):
Slc5a1, Cdc42, Skic3, Myo5b, Skic2, Percc1, Stx3, Gucy2c, Fos, Slc9a3, Epcam, Plvap, Acsl5, Wnt2b, Dgat1, Grwd1, Spint2, Myo1a, Dock8, Foxp3, Myo5c, Neurog3, Myo5a

Identifier: DOID:13250
Synonyms: diarrheas; diarrhoea
Parent terms: is a gastrointestinal system disease; is a Digestive Signs and Symptoms
Child terms with annotated genes: secretory diarrhea (6); congenital diarrhea (18); glucose-galactose malabsorption (1); functional diarrhea (1); Infantile Diarrhea (4)
